protein lysine deacetylase activity
Candida parapsilosis CDC317, Gene Ontology annotations

Catalysis of the reaction: Removal of an acetyl group from a lysine residue in a protein.

Identifier: GO:0033558
Synonyms: protein deacetylase activity
Parent terms: is a deacetylase activity; is a catalytic activity, acting on a protein
Child terms with annotated genes: histone deacetylase activity (5)
Aspect: molecular function
Evidence codes: IEA electronic annotation

Genes annotated directly (2):
- HST2 (histone deacetylase): enables, IEA
- RPD31 (histone deacetylase): enables, IEA

Further genes annotated to more specific terms (4):
HOS2 HDA1 RPD3 CPAR2_803900
